Organism: Danio rerio
Source: Gene Ontology annotations
Aspect: molecular function
Evidence codes: IBA biological aspect of ancestor

Genes annotated directly (1):
- pigw (phosphatidylinositol glycan anchor biosynthesis, class W): enables, IBA

GO term: glucosaminyl-phosphatidylinositol O-acyltransferase activity
Catalysis of the reaction: 6-(alpha-D-glucosaminyl)-1-(1,2-diacyl-sn-glycero-3-phospho)-1D-myo-inositol + fatty acyl-CoA = 2-acyl-6-(alpha-D-glucosaminyl)-1-(1,2-diacyl-sn-glycero-3-phospho)-1D-myo-inositol + CoA.
Identifier: GO:0032216
Synonyms: glucosaminyl-phosphotidylinositol O-acyltransferase activity
Parent terms: is a acyltransferase activity, transferring groups other than amino-acyl groups
